Hyperoxic Lung Injury
Mus musculus, Rat Genome Database disease ontology annotations

Damage to any compartment of the lung caused by an abnormal increase in the amount of oxygen.

Identifier: DOID:9004237
Parent terms: is a Lung Injury; is a Hyperoxia
Evidence codes: IEP expression pattern; IGI genetic interaction; IMP mutant phenotype; ISO sequence orthology

Genes annotated directly (12):
- Mmp9 (matrix metallopeptidase 9): treatment, IEP PMID:25760549
- Xdh (xanthine dehydrogenase): ISO PMID:2549869
- Nqo2 (N-ribosyldihydronicotinamide quinone reductase 2): IGI PMID:16678022
- Fgf2 (fibroblast growth factor 2): ISO PMID:12626345
- Pdgfb (platelet derived growth factor subunit B): ISO PMID:2696512
- Elane (elastase, neutrophil expressed): treatment, ISO PMID:11104832
- Mir21a (microRNA 21a): ameliorates, ISO PMID:31537223 | exacerbates, ISO PMID:28627345
- Shh (sonic hedgehog signaling molecule): ISO PMID:22641469
- Nqo1 (NAD(P)H dehydrogenase, quinone 1): IGI PMID:16678022
- Hmox1 (heme oxygenase 1): treatment, IEP PMID:23475767
- Cyp1a1 (cytochrome P450, family 1, subfamily a, polypeptide 1): IMP PMID:24893714 | treatment, IEP PMID:21745492; ISO PMID:15958656
- Ptch1 (patched 1): ISO PMID:22641469
